# NORAD (non-coding RNA activated by DNA damage)

Organism: Homo sapiens
Source: LncTarD

Positively regulated targets (31):
- ADAM19 (ADAM metallopeptidase domain 19): Lung cancer, ceRNA(miR-30a-5p), cell proliferation(+);cell migration(+);cell invasion(+);apoptosis process(-); PMID 32055266
- AKR1B1 (aldo-keto reductase family 1 member B): Malignant glioma, cell proliferation(+);cell invasion(+);cell migration(+);apoptosis process(-); PMID 32778640
- AKT1 (AKT serine/threonine kinase 1): Non-small cell lung cancer, ceRNA(miR-656-3p), cell proliferation(+);cell migration(+); PMID 31207175
- CAPN7 (calpain 7): Colon cancer, cell proliferation(-);cell invasion(-);PI3K/AKT signaling pathway(-); PMID 30338799
- CDC6 (cell division cycle 6): Psoriasis, ceRNA(miR-26a), cell proliferation(+); PMID 33759666
- COMMD8 (COMM domain containing 8): Non-small cell lung cancer, ceRNA(miR-26b-5p), cancer progression(+); PMID 31566716
- CTNNB1 (catenin beta 1): Atherosclerosis, ceRNA(miR-30c-5p), apoptosis process(+);inflammatory response(+); PMID 32577947
- E2F1 (E2F transcription factor 1): Non-small cell lung cancer, ceRNA(miR-136-5p), cell proliferation(+);glycolysis(+); PMID 31059060
- E2F3 (E2F transcription factor 3): Urinary bladder cancer, cell metastasis(+);cancer progression(+); PMID 29605462
- EGLN2 (egl-9 family hypoxia inducible factor 2): Melanoma, ceRNA(miR-205), cell invasion(+);cell migration(+); PMID 30843652
- FOXO6 (forkhead box O6): Gastric cancer, ceRNA(miR-608), cell growth(+); PMID 30453063
- JUNB (JunB proto-oncogene, AP-1 transcription factor subunit): Esophagus squamous cell carcinoma, ceRNA(miR-615-3p), cell proliferation(+);cell migration(+)radiosensitvity(-); PMID 30227324
- K6: Psoriasis, cell proliferation(+); PMID 33759666
- KRT17 (keratin 17): Psoriasis, cell proliferation(+); PMID 33759666
- KRT7 (keratin 7): Psoriasis, cell proliferation(+); PMID 33759666
- miR-556-3p: Hepatocellular carcinoma, sponge, cell proliferation(+);epithelial to mesenchymal transition(+);chemosensitivity(-); PMID 34936303
- MTDH (metadherin): Esophagus squamous cell carcinoma, ceRNA(miR-224-3p), chemoresistance(+); PMID 34893064
- NAMPT (nicotinamide phosphoribosyltransferase): Osteosarcoma, ceRNA(MiR-26a-5p), cell proliferation(+);apoptosis process(+); PMID 30940661
- PAK4 (p21 (RAC1) activated kinase 4): Pancreatic ductal adenocarcinoma, ceRNA(miR-433), cell proliferation(+);cell migration(+);cell invasion(+); PMID 32116086
- PBX3 (PBX homeobox 3): Retinoblastoma, ceRNA(miR-136-5p), cell invasion(+);cell migration(+);cancer progression(+); PMID 32096159
- PEAK1 (pseudopodium enriched atypical kinase 1): Non-small cell lung cancer, ceRNA(miR-363-3p), cell invasion(+);epithelial to mesenchymal transition(+);ERK signaling pathway(+); PMID 33742335
- PTEN (phosphatase and tensin homolog): Hepatocellular carcinoma, ceRNA(miR-106a-5p), cell growth(-); Glioblastoma, ceRNA(miR-190a-3p), apoptosis process(-);cell proliferation(+);colony formation(+);cell invasion(+);cell migration(+); PMID 28919047, 30837348
- RHOA (ras homolog family member A): Pancreatic cancer, ceRNA(miR-125a-3p), epithelial to mesenchymal transition(+);cell metastasis(+); Gastric cancer, cell proliferation(+);cell migration(+);cell invasion(+);apoptosis process(-);RhoA/ROCK1 signaling pathway(+); PMID 29121972, 31115002
- ROCK1 (Rho associated coiled-coil containing protein kinase 1): Gastric cancer, cell proliferation(+);cell migration(+);cell invasion(+);apoptosis process(-);RhoA/ROCK1 signaling pathway(+); PMID 31115002
- STAT3 (signal transducer and activator of transcription 3): Ovarian cancer, ceRNA(miR-608), chemoresistance(+);cell viability(+);cell invasion(+);cell migration(+);apoptosis process(-); PMID 31299866
- TGF-betaR2: Hypertrophic scar, ceRNA(miR-26a), cell proliferation(-); PMID 33857357
- TGFB1 (transforming growth factor beta 1): Lung adenocarcinoma, epithelial to mesenchymal transition(+); PMID 29722104
- UBE3A (ubiquitin protein ligase E3A): Hypertrophic scar, ceRNA(miR-26a), cell proliferation(-); PMID 33857357
- WNT7B (Wnt family member 7B): Atherosclerosis, ceRNA(miR-30c-5p), apoptosis process(+);inflammatory response(+); PMID 32577947
- ZEB1 (zinc finger E-box binding homeobox 1): Cardiomyopathy, ceRNA(miR-150-5p), cell proliferation(+);apoptosis process(-); PMID 33215445
- ZEB2 (zinc finger E-box binding homeobox 2): Cervical cancer, ceRNA(miR-590-3p), cell proliferation(+);cell invasion(+); PMID 30119219

Negatively regulated targets (11):
- MIR496 (microRNA 496): Gastric cancer, interact with mRNA, cell proliferation(+);cell migration(+);cell invasion(+);epithelial to mesenchymal transition(-);apoptosis process(-); PMID 34895039
- MIR214 (microRNA 214): Gastric cancer, sponge, cell proliferation(+);apoptosis process(-);AKT/mTOR signaling pathway(+); PMID 31802897
- miR-155-5p: Epithelial ovarian cancer, sponge, cell proliferation(+);chemoresistance(+);cell cycle(+);tumor growth(+); PMID 31250987
- miR-199a-3p: Ovarian cancer, transcriptional regulation, cell proliferation(+);cell invasion(+);cell migration(+);epithelial to mesenchymal transition(+); Osteosarcoma, sponge, cell proliferation(+);cell invasion(+);cell growth(+); PMID 32141533, 31169973
- S100P (S100 calcium binding protein P): Lung cancer, interact with protein, cell migration(-);cell invasion(-);cell metastasis(-); Breast cancer, interact with protein, cell migration(-);cell invasion(-);cell metastasis(-); PMID 30967631
- miR-190a-3p: Glioblastoma, sponge, apoptosis process(+);cell proliferation(-);colony formation(-);cell invasion(-);cell migration(-); PMID 30837348
- miR-202-5p: Hepatocellular carcinoma, sponge, cancer progression(+);TGF-beta signaling pathway(+); PMID 30537113
- miR-590-3p: Dysregulation of angiogenesis, transcriptional regulation, cell migration(+);cell viability(+); PMID 32323787
- PUM2 (pumilio RNA binding family member 2): Urinary bladder cancer, cell metastasis(+);cancer progression(+); PMID 29605462
- ABCB1 (ATP binding cassette subfamily B member 1): Non-small cell lung cancer, ceRNA(miR-202-5p), cell proliferation(-);cell migration(-);cell invasion(-);apoptosis process(+); PMID 33084601
- miR-26a-5p: Osteonecrosis, cell proliferation(-);cell differentiation(-);apoptosis process(+); PMID 33413642
